Organism: Homo sapiens
Source: Enrichr library GTEx Tissues V8 2023
Set type: genes expressed above or below average in a tissue or tissue sample
Resource: https://gtexportal.org/home/

Up-regulated or higher (100):
ADGRA1, ADGRB1, ADGRB2, ANKRD24, APC2, ATCAY, BHLHA9, BRINP2, BRSK1, C1QL2, C2CD4C, CABP1, CACNG3, CACNG7, CAMK1G, CAMK2A, CBLN2, CCK, CHD5, CHRM1, CHST1, CHST10, CIT, COL20A1, COL26A1,
CTNNA2, CUX2, DAGLA, DBNDD1, DOC2A, DPF1, EIF4E1B, ELFN2, EMX1, FAM107A, FAM163B, FAM81A, FBXO41, FOXD4L6, FOXG1, FXYD7, GALNT8, GRIN1, HAPLN4, HECW1, HEPACAM, HTR3B, ITPKA, KCNAB2, KCNH3,
KCNH5, KCNJ4, KCNS1, KIF1A, KIF5A, KIF5C, LCN15, LHX2, LINGO1, LRFN2, LRFN5, LYNX1, MCF2L2, MGAT5B, MPPED1, NAGPA, NCAN, NRGN, OLFM1, OPRD1, PACSIN1, PDE6H, PHF24, PLEKHM2, PNMA3,
PNMA6A, PRKAR1B, PTPRT, R3HDM1, RAPGEF4, RGR, RHBDL3, RIMS3, RNF208, RORB, RTP1, SCG3, SHC3, SLC39A12, SNCB, SNPH, SNX32, SOHLH1, SYN1, TBR1, TESPA1, UNC13C, UNC5A, VSTM2L, ZDHHC22

Gene set: Brain - Cortex Female 60-69
